Organism: Drosophila melanogaster
Source: Gene Ontology annotations
Aspect: biological process
Evidence codes: IMP mutant phenotype

Genes annotated directly (1):
- Sas-4 (Spindle assembly abnormal 4): involved in, IMP PMID:21694707

GO term: protein localization to pericentriolar material
A process in which a protein is transported to, or maintained in, a location within a pericentriolar material.
Identifier: GO:1905793
Synonyms: protein localisation in pericentriolar material; protein localisation to pericentriolar material; protein localization in pericentriolar material
Parent terms: is a protein localization to centrosome
